# biosynthetic process

Organism: Homo sapiens
Source: miEAA, miRPathDB GO Biological process mature

microRNAs (206):
hsa-miR-15b-5p, hsa-miR-7-1-3p, hsa-miR-429, hsa-miR-206, hsa-miR-146a-5p, hsa-miR-324-5p, hsa-miR-494-3p, hsa-miR-329-5p, hsa-let-7f-1-3p, hsa-miR-301a-5p, hsa-miR-6889-5p, hsa-miR-218-5p, hsa-miR-454-3p, hsa-miR-196b-5p, hsa-miR-221-3p, hsa-miR-92a-1-5p, hsa-miR-130b-3p, hsa-miR-181b-5p, hsa-miR-615-3p, hsa-miR-95-5p, hsa-miR-128-3p, hsa-miR-301a-3p, hsa-miR-199a-5p, hsa-miR-423-3p, hsa-miR-422a,
hsa-miR-32-5p, hsa-miR-25-3p, hsa-miR-410-3p, hsa-miR-185-5p, hsa-miR-30c-5p, hsa-miR-892b, hsa-let-7a-3p, hsa-miR-541-5p, hsa-miR-26b-5p, hsa-miR-215-5p, hsa-miR-96-5p, hsa-miR-450b-5p, hsa-miR-144-5p, hsa-miR-1296-5p, hsa-miR-3692-3p, hsa-miR-24-3p, hsa-miR-125b-5p, hsa-miR-205-5p, hsa-miR-92b-3p, hsa-miR-181a-5p, hsa-let-7f-2-3p, hsa-miR-27b-3p, hsa-miR-17-3p, hsa-miR-106b-5p, hsa-miR-381-3p,
hsa-miR-186-5p, hsa-miR-22-3p, hsa-miR-296-3p, hsa-miR-8076, hsa-miR-3680-3p, hsa-miR-451a, hsa-miR-770-5p, hsa-miR-342-5p, hsa-miR-200c-5p, hsa-miR-638, hsa-miR-548at-5p, hsa-miR-6763-5p, hsa-let-7b-3p, hsa-miR-138-5p, hsa-miR-486-3p, hsa-miR-1229-3p, hsa-miR-214-3p, hsa-miR-505-5p, hsa-miR-342-3p, hsa-miR-23b-3p, hsa-miR-200a-5p, hsa-miR-126-3p, hsa-miR-200b-3p, hsa-miR-181d-5p, hsa-miR-424-5p,
hsa-let-7b-5p, hsa-miR-9-3p, hsa-miR-202-3p, hsa-miR-4465, hsa-miR-223-3p, hsa-miR-92a-3p, hsa-let-7c-5p, hsa-miR-484, hsa-miR-184, hsa-miR-4712-5p, hsa-miR-125a-5p, hsa-miR-31-5p, hsa-miR-935, hsa-miR-607, hsa-miR-106a-5p, hsa-let-7e-5p, hsa-miR-30d-5p, hsa-miR-30b-5p, hsa-miR-192-5p, hsa-miR-1260b, hsa-miR-1185-1-3p, hsa-miR-29a-3p, hsa-miR-15a-5p, hsa-miR-224-5p, hsa-miR-452-5p,
hsa-miR-6872-5p, hsa-miR-18a-5p, hsa-miR-107, hsa-miR-1297, hsa-miR-557, hsa-miR-5688, hsa-miR-877-5p, hsa-miR-155-5p, hsa-miR-200c-3p, hsa-miR-16-5p, hsa-miR-10a-5p, hsa-miR-6826-5p, hsa-miR-3150a-3p, hsa-miR-21-5p, hsa-miR-29b-3p, hsa-miR-199a-3p, hsa-miR-1255b-5p, hsa-miR-367-3p, hsa-miR-30a-5p, hsa-miR-98-5p, hsa-miR-363-3p, hsa-miR-664a-3p, hsa-miR-212-3p, hsa-miR-1180-3p, hsa-miR-744-5p,
hsa-miR-20a-5p, hsa-miR-652-3p, hsa-miR-378a-3p, hsa-miR-561-3p, hsa-miR-4302, hsa-let-7a-5p, hsa-miR-195-5p, hsa-miR-1255a, hsa-miR-495-3p, hsa-miR-4325, hsa-miR-5571-5p, hsa-miR-182-5p, hsa-miR-143-3p, hsa-miR-199b-5p, hsa-miR-17-5p, hsa-miR-6777-5p, hsa-miR-145-5p, hsa-miR-10a-3p, hsa-miR-141-3p, hsa-miR-331-3p, hsa-miR-98-3p, hsa-miR-503-5p, hsa-miR-6716-3p, hsa-miR-23a-3p, hsa-miR-324-3p,
hsa-miR-507, hsa-miR-7844-5p, hsa-miR-34a-3p, hsa-miR-144-3p, hsa-miR-5692a, hsa-miR-130a-3p, hsa-miR-204-5p, hsa-miR-1179, hsa-miR-548e-5p, hsa-miR-222-3p, hsa-miR-425-3p, hsa-miR-193b-3p, hsa-miR-149-5p, hsa-miR-99a-5p, hsa-miR-1257, hsa-miR-4526, hsa-miR-93-5p, hsa-miR-4262, hsa-miR-331-5p, hsa-miR-301b-3p, hsa-miR-582-5p, hsa-miR-19b-3p, hsa-miR-198, hsa-miR-19a-3p, hsa-miR-1185-2-3p,
hsa-miR-4678, hsa-miR-100-5p, hsa-miR-6885-5p, hsa-miR-27a-3p, hsa-miR-181c-5p, hsa-miR-1181, hsa-miR-26a-5p, hsa-miR-518c-3p, hsa-miR-34c-5p, hsa-miR-3925-3p, hsa-miR-34b-5p, hsa-miR-133b, hsa-miR-191-5p, hsa-miR-148a-3p, hsa-miR-92a-2-5p, hsa-miR-200a-3p, hsa-miR-425-5p, hsa-miR-497-5p, hsa-miR-2110, hsa-miR-339-3p, hsa-miR-101-3p, hsa-miR-135a-5p, hsa-miR-10b-5p, hsa-miR-5681b, hsa-miR-625-3p,
hsa-miR-200b-5p, hsa-miR-9-5p, hsa-miR-34a-5p, hsa-miR-203a-3p, hsa-miR-300, hsa-miR-33a-5p
